GO term: negative regulation of androgen biosynthetic process
Species: Gallus gallus
Database: Gene Ontology annotations
Description: Any process that stops, prevents, or reduces the frequency, rate or extent of androgen biosynthetic process.
Identifier: GO:2000180
Synonyms: negative regulation of androgen anabolism; negative regulation of androgen biosynthesis; negative regulation of androgen formation; negative regulation of androgen synthesis
Parent terms: is a negative regulation of steroid biosynthetic process; is a negative regulation of hormone biosynthetic process
Regulates: negatively regulates androgen biosynthetic process
Aspect: biological process
Evidence codes: ISS sequence or structural similarity

Genes annotated directly (1):
- WNT4 (Wnt family member 4): involved in, ISS
